# Exocrine pancreatic insufficiency

Organism: Homo sapiens
Source: Enrichr library DisGeNET
Set type: genes associated with a disease
Resource: https://www.disgenet.org

Genes (35):
BRCA1, BRCA2, CDK2, CDKN2A, CELA3B, CFTR, CLCA4, COX4I2, CTNS, DCAF7, DCTN4, DNAJC21, EFL1, GATA6, GLIS3, HNF1B, JAG1, KRAS, KRT8, MUS81, PALB2, PALLD, PDX1, PLF, PNLIP,
PRSS1, REG1A, SBDS, SMAD4, SPINK1, SRP54, STX1A, TGFB1, TP53, UBR1
